Organism: Danio rerio
Source: FishEnrichr library Phenotype GeneRIF
Set type: genes linked to the term through PubMed papers that mention both

Genes (11):
brd2a, crb1, crb2a, crb2b, hoxb1b, lgr4, lgr6, lhx2b, lhx9, pals1a, tcf7l1a

Gene set: anterior neural tube
